Set: GOMF_AP_1_ADAPTOR_COMPLEX_BINDING
Species: Mus musculus
Database: MSigDB 2026.2.Mm, GO molecular function
Description: AP-1 adaptor complex binding
Exact source: GO:0035650

Members (7):
- Ap1ar (adaptor-related protein complex 1 associated regulatory protein)
- Clhc1 (clathrin heavy chain linker domain containing 1)
- Clta (clathrin light chain A)
- Ldlrap1 (low density lipoprotein receptor adaptor protein 1)
- Rab32 (RAB32, member RAS oncogene family)
- Rab38 (RAB38, member RAS oncogene family)
- Sidt2 (SID1 transmembrane family, member 2)
